Organism: Homo sapiens
Source: Enrichr library Rummagene transcription factors
Set type: gene sets mined from supplementary tables of open-access papers
Resource: https://rummagene.com/

Genes (298):
ABCC9 ADAM17 ADAM9 ADCY7 ADH1A ADH1B ADH1C ADM ADRB1 ADRB3 AGT AGTR1 AKAP12 ANG ANKDD1A ANXA5 ARF6 ARHGAP11A ARHGAP15 ARHGAP6 ARHGEF16 ARHGEF26 ARHGEF37 ARHGEF4 ARL4A
ARRB1 ATP6AP2 BAG4 BASP1 BCL6 BHLHE22 BID BLOC1S2 BMAL2 BMP3 BMX BTG2 CALM3 CAMK1 CAPN5 CCL2 CCN2 CCNA2 CCND1 CCND2 CD14 CD34 CD38 CDKN2C CECR2
CHAF1B CHIC2 CHP1 CIDEA CITED2 CNIH3 CNKSR3 CNTN6 CORO1C CPE CSF1 CSF2RB CSNK2A2 CTNNA1 DAB2IP DAP DAPK2 DDR1 DGKA DLG4 DMRT2 DMRT3 DMRTA1 DNAJB6 DOK5
DUSP10 EDARADD EDN1 EIF4EBP2 ELMO1 ELP3 EMX2 EPHA4 EPHB2 ERBB2 ESR1 ESR2 ETV6 EXT1 EYA2 F2R F2RL3 FADS1 FANCE FCER1A FFAR2 FGF1 FGF10 FGF11 FGF2
FGFR2 FGFRL1 FOXP1 FOXP2 FRAT2 FYN GHR GIPR GJA1 GLI1 GLIS1 GLRA1 GMCL1 GMCL2 GMIP GNA14 GNAI1 GNB1 GNG2 GNG7 GPHN GPR39 GPR68 GRB2 GRIA3
HCAR2 HCAR3 HEXIM1 HEY2 HLF HMOX1 HOMEZ HOXA3 HOXA5 HOXA6 HOXA9 HOXB4 HOXC4 HOXD1 HTATIP2 ICAM1 ID2 IFT27 IFT57 IL15 IL20RB IL6R ING1 IQSEC3 IRAK2
JDP2 KCNIP2 KDM2B KLF15 LASP1 LBP LGALS9 LGALS9B LGALS9C LMO2 LMO4 LRP1B LRRFIP1 MAP3K12 MAP3K5 MERTK MESD MET MKX MLX MNDA MPP1 MPZL1 MSC MSN
MSX2 NCAM1 NCSTN NDEL1 NPR1 NPR3 NPY1R NR2F1 NRIP1 NTRK3 NUP93 OPN4 P2RX6 PCBD1 PDCD1LG2 PDK2 PDLIM1 PEDS1 PEDS1-UBE2V1 PEX11A PFKFB1 PIM1 PITX2 PKNOX2 PLCXD3
PLP2 PMEPA1 POFUT1 PPARGC1B PPP1R15A PPP1R1B PPP2R5A PPP4R1 PREX1 PRKAB1 PRKAG2 PTK2B PTK7 PTPRF PTPRJ PYHIN1 RAB31 RAB3A RAB3C RAB7A RAB9A RABIF RAD21 RARB RASA3
RASL10B RASSF2 RASSF4 RERG RGS17 RGS22 RGS3 RND3 RORB RRAGC RRBP1 RSPO1 RTN1 RXRG S100A1 SCAI SEPTIN6 SFMBT1 SFMBT2 SH3BGRL SIK2 SIPA1L1 SIRT1 SIT1 SLC20A1
SLC7A1 SLIT2 SMOC2 SNCAIP SOX12 SP5 SRC SSTR2 STAT3 STAT5A STAT6 STK17B STK38 STMN2 TACSTD2 TBC1D8 TBX4 TCF7 TENM4 TFDP1 TFDP3 TFG THBS1 TIAM1 TNFAIP3
TNFAIP6 TNFRSF10A TNFRSF10B TNFRSF10C TNFRSF10D TOB1 TPM3 TPM4 TRAF3IP2 TRIM16 TRIM16L TRIM55 TYRO3 UBP1 VAV2 VEGFA WWC1 YWHAH ZC4H2 ZFAT ZFP69 ZNF334 ZWINT

Gene set: PMC8639061-pcbi.1009563.s014.xlsx-ST4-S4 Table Phenotypic Master Regulator MR List With Pleiotropy Count NR3C2
Study: PMC8639061
